Organism: Mus musculus
Source: Alliance of Genome Resources disease annotations
Evidence codes: IEA electronic annotation; TAS traceable author statement

Associated genes (33):
- Trpv3 (transient receptor potential cation channel, subfamily V, member 3): implicated via orthology, IEA based on Trpv3 (Rno)
- H2-T23 (histocompatibility 2, T region locus 23): implicated via orthology, IEA based on HLA-B (Hsa)
- Cldn1 (claudin 1): implicated via orthology, IEA based on CLDN1 (Hsa)
- H2-Q6 (histocompatibility 2, Q region locus 6): implicated via orthology, IEA based on HLA-B (Hsa)
- H2-L (histocompatibility 2, D region locus L): implicated via orthology, IEA based on HLA-B (Hsa)
- Esr2 (estrogen receptor 2 (beta)): implicated via orthology, IEA based on ESR2 (Hsa)
- H2-Q4 (histocompatibility 2, Q region locus 4): implicated via orthology, IEA based on HLA-B (Hsa)
- H2-Q2 (histocompatibility 2, Q region locus 2): implicated via orthology, IEA based on HLA-B (Hsa)
- Odc1 (ornithine decarboxylase, structural 1): implicated via orthology, IEA based on ODC1 (Hsa)
- H2-D1 (histocompatibility 2, D region locus 1): implicated via orthology, IEA based on HLA-B (Hsa)
- Cdsn (corneodesmosin): implicated via orthology, IEA based on CDSN (Hsa)
- Bdnf (brain derived neurotrophic factor): marker via orthology, IEA based on BDNF (Hsa)
- H2-Q1 (histocompatibility 2, Q region locus 1): implicated via orthology, IEA based on HLA-B (Hsa)
- Prss8 (serine protease 8 (prostasin)): implicated via orthology, IEA based on Prss8 (Rno)
- H2-M3 (histocompatibility 2, M region locus 3): implicated via orthology, IEA based on HLA-B (Hsa)
- H2-M10.2 (histocompatibility 2, M region locus 10.2): implicated via orthology, IEA based on HLA-B (Hsa)
- Foxn1 (forkhead box N1): implicated via orthology, IEA based on FOXN1 (Hsa)
- H2-M2 (histocompatibility 2, M region locus 2): implicated via orthology, IEA based on HLA-B (Hsa)
- Dsg4 (desmoglein 4): implicated via orthology, IEA based on Dsg4 (Rno)
- H2-Q8 (histocompatibility 2, Q region locus 8): implicated via orthology, IEA based on HLA-B (Hsa)
- Srebf1 (sterol regulatory element binding transcription factor 1): implicated via orthology, IEA based on SREBF1 (Hsa)
- Hr (Hr, lysine demethylase and nuclear receptor corepressor): implicated via orthology, IEA based on HR (Hsa)
- H2-M10.1 (histocompatibility 2, M region locus 10.1): implicated via orthology, IEA based on HLA-B (Hsa)
- Igf1 (insulin-like growth factor 1): marker via orthology, IEA based on IGF1 (Hsa)
- H2-K1 (histocompatibility 2, K1, K region): implicated via orthology, IEA based on HLA-B (Hsa)
- Vdr (vitamin D (1,25-dihydroxyvitamin D3) receptor): implicated via orthology, IEA based on VDR (Hsa)
- H2-Q10 (histocompatibility 2, Q region locus 10): implicated via orthology, IEA based on HLA-B (Hsa)
- H2-Q7 (histocompatibility 2, Q region locus 7): implicated via orthology, IEA based on HLA-B (Hsa)
- Far2 (fatty acyl CoA reductase 2): implicated, TAS (Far2<tm2b(KOMP)Wtsi>) PMID:30372477
- Zpr1 (ZPR1 zinc finger): implicated via orthology, IEA based on ZPR1 (Hsa)
- H2-M10.4 (histocompatibility 2, M region locus 10.4): implicated via orthology, IEA based on HLA-B (Hsa)
- Krt71 (keratin 71): implicated via orthology, IEA based on Krt71 (Rno)
- Tpmt (thiopurine methyltransferase): implicated via orthology, IEA based on TPMT (Hsa)

Further genes annotated to more specific terms (38):
- Hdac7 (histone deacetylase 7)
- Sox18 (SRY (sex determining region Y)-box 18)
- Lss (lanosterol synthase)
- Htra1 (HtrA serine peptidase 1)
- H2-Ab1 (histocompatibility 2, class II antigen A, beta 1)
- Mx2 (MX dynamin-like GTPase 2)
- Il1rn (interleukin 1 receptor antagonist)
- Ar (androgen receptor)
- Hdac1 (histone deacetylase 1)
- Kdm1a (lysine (K)-specific demethylase 1A)
- Il4 (interleukin 4)
- Alx4 (aristaless-like homeobox 4)
- Dnmt1 (DNA methyltransferase 1)
- Ptpn22 (protein tyrosine phosphatase, non-receptor type 22 (lymphoid))
- Ednra (endothelin receptor type A)
- Kdm4c (lysine (K)-specific demethylase 4C)
- Rbm28 (RNA binding motif protein 28)
- Ctla4 (cytotoxic T-lymphocyte-associated protein 4)
- Mx1 (MX dynamin-like GTPase 1)
- Cchcr1 (coiled-coil alpha-helical rod protein 1)
- Dcaf17 (DDB1 and CUL4 associated factor 17)
- Ehmt2 (euchromatic histone lysine N-methyltransferase 2)
- Kdm4a (lysine (K)-specific demethylase 4A)
- H2-Aa (histocompatibility 2, class II antigen A, alpha)
- Hdac2 (histone deacetylase 2)
- Mbtps2 (membrane-bound transcription factor peptidase, site 2)
- Antxr1 (anthrax toxin receptor 1)
- Gja1 (gap junction protein, alpha 1)
- Il2 (interleukin 2)
- Kdm4b (lysine (K)-specific demethylase 4B)
- Shoc2 (Shoc2, leucine rich repeat scaffold protein)
- Krt14 (keratin 14)
- Notch4 (notch 4)
- Ppp1cb (protein phosphatase 1 catalytic subunit beta)
- Liph (lipase H)
- Ahsg (alpha-2-HS-glycoprotein)
- Kdm5a (lysine demethylase 5A)
- Il18 (interleukin 18)

Disease: alopecia
A hypotrichosis that is characterized by a loss of hair from the head or body.
Identifier: DOID:987
Synonyms: AGA1; alopecia cicatrisata; alopecia cicatrisatas; androgenetic alopecia 1; Baldness; Female Pattern Baldness
Parent terms: is a hypotrichosis; is a Anatomical Pathological Conditions
Child terms with annotated genes: alopecia universalis (2); androgenic alopecia (1); mandibulofacial dysostosis with alopecia (1); atrichia with papular lesions (2); T-cell immunodeficiency, congenital alopecia, and nail dystrophy (1); autosomal recessive cerebral arteriopathy with subcortical infarcts and leukoencephalopathy 2 (1); alopecia-mental retardation syndrome (2); frontonasal dysplasia 2 (1); hypotrichosis 7 (1); dermatopathia pigmentosa reticularis (1); hypotrichosis-lymphedema-telangiectasia-renal defect syndrome (1); loose anagen hair syndrome (2); alopecia, neurologic defects, and endocrinopathy syndrome (1); GAPO syndrome (1); Woodhouse-Sakati syndrome (1); IFAP Syndrome (1); Alopecia Congenita Keratosis Palmoplantaris (1); alopecia areata (21)
